rhd
Homo sapiens, Harmonizome dataset GeneRIF Biological Term Annotations

Rh blood group, D antigen. The Rh blood group system is the second most clinically significant of the blood groups, second only to ABO. It is also the most polymorphic of the blood groups, with variations due to deletions, gene conversions, and missense mutations. The Rh blood group includes this gene, which encodes the RhD protein, and a second gene that encodes both the RhC and RhE antigens on a single polypeptide. The two genes, and a third unrelated gene, are found in a cluster on chromosome 1. The classification of Rh-positive and Rh-negative individuals is determined by the presence or absence of the highly immunogenic RhD protein on the surface of erythrocytes. Multiple transcript variants encoding different isoforms have been found for this gene. [provided by RefSeq, Jul 2008] (NCBI Entrez Gene Database, 6007)

Set type: biological term
Association: gene-biological term associations from literature-supported statements describing functions of genes
Measurement: association by literature curation

Genes (13):
- CD47 (CD47 molecule)
- HLA-B (major histocompatibility complex, class I, B)
- HLA-DQA1 (major histocompatibility complex, class II, DQ alpha 1)
- HLA-DQB1 (major histocompatibility complex, class II, DQ beta 1)
- HLA-DRB1 (major histocompatibility complex, class II, DR beta 1)
- HSPD1 (heat shock protein family D (Hsp60) member 1)
- RHAG (Rh associated glycoprotein)
- RHCE (Rh blood group CcEe antigens)
- RHD (Rh blood group D antigen)
- RHOD (ras homolog family member D)
- TGFB1 (transforming growth factor beta 1)
- TNFAIP3 (TNF alpha induced protein 3)
- VIM (vimentin)
